Carey-Fineman-Ziter syndrome 2
Homo sapiens, Rat Genome Database disease ontology annotations

A Carey-Fineman-Ziter syndrome characterized by motor developmental delay, facial weakness, hypotonia, growth restriction, feeding difficulties, and velopharyngeal insufficiency that has material basis inhomozygous mutation in MYMX gene on chromosome 6p21.

Identifier: DOID:0061116
Synonyms: CFZS2
Parent terms: is a autosomal recessive disease; is a Carey-Fineman-Ziter syndrome
Evidence codes: IAGP association of genotype and phenotype; ISS sequence or structural similarity

Genes annotated directly (1):
- MYMX (myomixer, myoblast fusion factor): IAGP from ClinVar; IAGP from OMIM; IAGP from ClinVar PMID:25741868; 1 more
